Organism: Danio rerio
Source: Gene Ontology annotations
Aspect: molecular function
Evidence codes: IBA biological aspect of ancestor; IDA direct assay; IEA electronic annotation

Genes annotated directly (1):
- urad: enables, IDA PMID:28508122; IEA; IBA

GO term: 2-oxo-4-hydroxy-4-carboxy-5-ureidoimidazoline decarboxylase activity
Catalysis of the reaction: 5-hydroxy-2-oxo-4-ureido-2,5-dihydro-1H imidazole-5-carboxylate + H+ = S-allantoin + CO2.
Identifier: GO:0051997
Synonyms: 4-(carbamoylamino)-5-hydroxy-2-oxo-2,5-dihydro-1H-imidazole-5-carboxylate decarboxylase activity; OHCU decarboxylase activity
Parent terms: is a carboxy-lyase activity
